IL7R -> STAT Signaling
Homo sapiens, Enrichr library Elsevier Pathway Collection

Set type: genes taking part in a curated pathway
Resource: http://www.transgene.ru/disease-pathways/

Genes (9):
STAT5A IL7 STAT3 STAT1 JAK1 STAT5B IL2RG IL7R JAK3
